Buschke-Ollendorff syndrome
Homo sapiens, Alliance of Genome Resources disease annotations

A syndrome characterized by multiple subcutaneous nevi or nodules and osteopoikilosis that has material basis in heterozygous mutation in the LEMD3 gene on chromosome 12q14.3.

Identifier: DOID:0111536
Synonyms: BOS; dermatofibrosis lenticularis disseminata; dermatofibrosis lenticularis disseminata with osteopoikilosis; dermatoosteopoikilosis; disseminated dermatofibrosis with osteopoikilosis; LEMD3-RELATED CONDITION
Parent terms: is a autosomal dominant disease; is a syndrome; is a Isolated Osteopoikilosis
Evidence codes: IAGP association of genotype and phenotype; IEP expression pattern

Associated genes (2):
- ELN (elastin): marker, IEP PMID:1629625
- LEMD3 (LEM domain containing 3): implicated, IAGP PMID:21985280; IAGP PMID:20678097; IAGP PMID:19438932; 1 more

Shown not to apply (1):
- LEMD3 : not implicated, IAGP PMID:20083694
